Organism: Homo sapiens
Source: miEAA, NPInter precursor

microRNAs (1):
hsa-mir-29c

microRNA set: RP1-59D14.5
